ZEB1 (zinc finger E-box binding homeobox 1)
Homo sapiens, ChEA3 tissue library, adipose

Content: genes co-expressed with the factor in samples of this tissue

Co-expressed genes (300):
ZNHIT6, RBFOX2, RNF115, KAT6B, GLI3, NCOA3, TMOD3, PEAK1, IFT81, TPR, ZIC1, ZHX3, ZNF486, HACD4, RUNX1T1, ZIC4, MED14, KCTD3, CDC42BPA, C1orf21, NCOA7, ZMYM4, NIN, EIF4G3, ERC1,
SLC44A1, PRXL2C, SEC24B, ABRAXAS1, ZNF585B, ZNF623, QSER1, KIF3A, NEK1, DNAJC10, RSF1, SMIM14, BOD1L1, SWAP70, ZNF532, LIPC, GTF2H2, SLK, SYTL2, GCC2, NSRP1, MINDY2, PPFIBP1, MASP1, ABI2,
EIF3A, CEP290, PLEKHA5, TCF12, PCDHGB7, STXBP6, ZFHX4, ZC3H13, BNC2, RFX7, ZBTB38, GOLGB1, ELK3, NIPAL2, SEC14L5, ZC3H12C, CHML, PDGFRA, GPR161, PTGFR, ZCCHC7, PHF21A, MAP4K4, GPSM2, GMEB1,
YLPM1, DENND2C, IL17RD, MAML2, USP53, ZNF587, RTF1, C1QTNF6, DPY19L3, IL20RB, NEGR1, MLLT10, TMOD2, SFT2D2, CLASP1, VPS13B, REV3L, GCNT1, CCDC149, TANC2, ZNF41, CLIP1, DDX46, DOCK1, ZZZ3,
RAD50, CCDC6, GPATCH8, ARHGEF10, LRRFIP2, NHSL2, TTC3, PRDM2, HS2ST1, RECK, PRR16, SGCD, STAG1, ZNF134, RAB22A, CHM, EPB41L3, IFT54, SMARCC1, TCEANC2, TRAK2, TEX10, TRIP11, FBXL7, AC063976.7,
CARD6, REPS2, SMAD5, FUT8, USP48, ZNF677, SSBP2, CAMSAP2, SNAI2, GJC1, ZNF470, LRRFIP1P1, ZNF605, PCDHGA6, ITGA10, PLPP3, CCDC186, CEP135, BRWD3, BTBD7, TSHZ3, TEAD1, DIRC1, IFT80, TMEM67,
TRERF1, COG6, FBLN1, VIRMA, ARHGAP21, TRPM7, KMT2A, LIN54, BDP1, PPIP5K2, GIGYF2, ZFC3H1, ZNF621, SLIT2, RMP64, PHF3, ARHGAP26, ZNF175, PRKG1, MPHOSPH8, BPTF, LRIG3, NHS, R3HDM1, ANKRD50,
SPRED2, VGLL3, RP11-157G21.2, HMGXB4, DPY19L4, PTPN14, NUCLEOLIN, ARHGAP24, DST, ZC3H14, ZNF343, EEA1, GOLIM4, NAV3, TFPI, S1PR2, SMC3, SH3D19, ZNF347, WDR17, PCM1, XRN1, SLC30A4, MBD5, PDE7B,
TYW5, NCOA6, TUT4, SBF2, STAM2, B3GNT5, SMARCA2, NPAT, OLFML3, WDR19, RP11-325O24.5, NAV2, CEP83, ODF2L, ZNF791, BBX, TMF1, PUS7L, TIPE3, NIBAN1, CDC14B, MAP1B, FIP1L1, BCLAF1, RP11-274B21.1,
PIGCP1, TJP1, PIAS1, MAP4K5, NSD3, TMEM45A, MED13L, CYP4V2, ZXDB, MAML3, PACRGL, SYT11, ABCC9, CNOT4, KCTD9, SPATS2, NDNF, CD109, BLOC1S6, NIPBL, FKBP9, FAM120B, KMT2E, MLH3, N4BP2,
SEC31A, PHC1P1, JMY, PRKD1, GNB4, AKAP11, ZNF618, ZNF674, SLFN5, GPR63, NOL8, AK5, PRKD3, ICE1, NBPF9, GOLGA8R, NEBL, ZNF619, INPP4B, TBC1D8B, LRATD1, LRRC2, RALGAPB, FBLN5, NF1,
GPHRA, EHD3, ANKRD28, ARHGEF9, DAB2, APPL2, FNDC3A, RNMT, ZNF197, PTGDR2, KLF12, AC141586.5, LATS1, CHD6, ZNF225, ZNF558, LRRC49, RP11-824M15.3, SMC6, SHC3, RASAL2, PRDM5, RAPH1, SPEF2, DNAL1
